Organism: Drosophila melanogaster
Source: FlyBase phenotype annotations (phenotypic class, or the anatomical structure affected)

Genes whose perturbation gives this phenotype (3):
- cact (cactus): cact<13> (maternal effect) PMID:2492966
- ea (easter): ea<D6> (maternal effect) PMID:12421704; ea<D3> (maternal effect) PMID:12421704; ea<D10> (maternal effect) PMID:12421704
- hid (head involution defective): hid<05014> PMID:7622034; hid<rvE1> PMID:7622034; hid<rvE4> PMID:7622034; 2 more

Phenotype: dorsal fold
Epidermal structure of the embryo head which is part of the dorsal pouch. It is formed during germ band elongation shortening, at the time when the dorsal ridge moves dorsally to reach the midline and fuse with its complement on the other side. The fold progressively moves over the clypeolabrum and procephalic lobe, advancing from caudal to rostral and from lateral to medial.
Identifier: FBbt:00001860
Parent terms: is a multicellular structure; part of embryonic/larval dorsal pouch
